GO0009055 electron carrier activity
Mus musculus, miEAA, miRWalk GO mature

microRNAs (13):
mmu-miR-24-3p, mmu-miR-301b-3p, mmu-miR-15a-5p, mmu-miR-503-5p, mmu-miR-34b-5p, mmu-miR-136-5p, mmu-miR-181a-5p, mmu-miR-26a-5p, mmu-miR-223-3p, mmu-miR-362-5p, mmu-miR-541-5p, mmu-miR-758-3p, mmu-miR-340-5p
